nitrate transmembrane transport
Mus musculus, Gene Ontology annotations

The directed movement of nitrate into, out of or within a cell, or between cells, by means of some agent such as a transporter or pore.

Identifier: GO:0015706
Parent terms: is a transmembrane transport; is a nitrate import
Aspect: biological process
Evidence codes: IDA direct assay; IEA electronic annotation; ISO sequence orthology; ISS sequence or structural similarity

Genes annotated directly (3):
- Aqp6 (aquaporin 6): involved in, ISS; ISO
- Slc26a7 (solute carrier family 26, member 7): involved in, IDA PMID:15591059
- Slc5a8 (solute carrier family 5 (iodide transporter), member 8): involved in, ISS; IEA; ISO
